Set: histone H4K12 acetyltransferase activity
Species: Homo sapiens
Database: Harmonizome dataset GO Molecular Function Annotations 2023
Description: Catalysis of the reaction: acetyl-CoA + histone H4 L-lysine (position 12) = CoA + histone H4 N6-acetyl-L-lysine (position 12). (Gene Ontology, GO_0043997)
Link: http://amigo.geneontology.org/amigo/term/GO:0043997
Set type: molecular function
Association: gene-molecular function associations from curated gene annotations
Measurement: association by literature curation

Genes (11):
BRD1, BRPF1, BRPF3, HAT1, ING3, ING4, JADE1, JADE2, KAT6A, KAT7, MEAF6
